microRNA set: NONMMUG016425
Species: Mus musculus
Database: miEAA, NPInter mature

microRNAs (38):
- mmu-miR-6353
- mmu-miR-497a-5p
- mmu-miR-6339
- mmu-miR-146b-5p
- mmu-miR-183-5p
- mmu-miR-1907
- mmu-miR-3085-3p
- mmu-miR-6386
- mmu-miR-488-3p
- mmu-miR-330-5p
- mmu-miR-15a-5p
- mmu-miR-323-3p
- mmu-miR-301b-3p
- mmu-miR-326-3p
- mmu-miR-543-3p
- mmu-miR-370-3p
- mmu-miR-15b-5p
- mmu-miR-144-3p
- mmu-miR-384-3p
- mmu-miR-16-5p
- mmu-miR-322-5p
- mmu-miR-6419
- mmu-miR-1193-3p
- mmu-miR-532-5p
- mmu-miR-503-5p
- mmu-miR-96-5p
- mmu-miR-149-5p
- mmu-miR-721
- mmu-miR-141-3p
- mmu-miR-3064-5p
- mmu-miR-301a-3p
- mmu-miR-5129-3p
- mmu-miR-146a-5p
- mmu-miR-195a-5p
- mmu-miR-32-5p
- mmu-miR-200a-3p
- mmu-miR-6342
- mmu-miR-410-3p
